Organism: Mus musculus
Source: MSigDB 2026.2.Mm, tumour phenotype ontology

Members (156):
Stk11, Brca1, Ahr, Ncoa3, Chek2, Errfi1, Ercc2, Trp53, Rnf20, Fhit, Ptgs2, Dmtf1, Nfe2, Ppp2r1a, Tgfbr2, Mif, Wdhd1, Mir34a, Mtf1, Il6, Cuedc2, Bub1, Prkch, Stk38, Cdc25a,
Uaca, Cebpa, E2f1, Cdkn1a, Foxm1, Prf1, Ceacam1, Msh2, Tgfbi, Fam3d, Per2, Pparg, Adam28, Sbspon, Hmgn1, Hpcal1, Ranbp2, Nit1, Trex2, Mir139, Apc, Cat, Skil, Ptprt, Folr1,
Plcl1, Paqr3, Trp73, Wif1, Spag11a, Ip6k2, Mir203, Trpv1, Cdkn2a, Ifnar2, Gadd45a, Pten, Clspn, Anp32b, Epha2, B3gnt6, Il22ra2, Ppard, Xpa, Fhip2b, Tsc1, Nlrp12, Cop1, Klf10, Dnai7,
Ifnar1, Ccdc65, Slc7a11, Ppargc1a, Polg, Ercc8, Xpc, Bin3, Mapk8, Blm, Fpr2, Lpar6, Pms2, Adamts18, Tnfsf10, Vsig10l, Bcl2l14, Slc25a47, Il12a, Il22, Bap1, Rae1, Dusp5, Cyld, Bub3,
Ercc6, Ltf, Chfr, Mad2l1, Bub1b, Irf1, Ralgapa2, Flcn, Aldh2, Rag1, Habp4, Gpa33, Nlrp6, Cep57, Lox, Uimc1, Mxi1, Cav1, Ptprk, Cd226, Trp53inp1, Map3k6, Retnlb, Akr1b8, Ddb2,
Map3k8, Cygb, Acot12, Sf1, Hint1, Lyst, Egr1, Trp53bp2, Usp24, Atg4c, Otub2, Cdkn1b, Gast, Polh, Klf14, Gt(ROSA)26Sor, Rassf1, Yap1, Cab39l, Ttll3, Thbs2, Samd9l, Ski, Ptch1, Rhob,
Wwox, Vhl, Nfe2l2, Cul9, Nbn, Chordc1

Set: MPT_INCREASED_INCIDENCE_OF_INDUCED_TUMORS
higher than normal frequency of tumor incidence induced by a carcinogen, mutagen or virus
Exact source: MP:0002021
